# Merphalan

Organism: Homo sapiens
Source: DSigDB
Evidence: text mining of abstracts

Genes named with it (30):
- ALB (albumin): PMID 22147893, 24402644, 22426688, 24273190, 22314461, 22449149
- BCL2 (BCL2 apoptosis regulator): PMID 23285138, 21846842, 21288924, 24202326, 21159604, 22285227
- CASP3 (caspase 3): PMID 23239856, 23070113, 24657568, 24708784, 24706190, 23613505
- CD34 (CD34 molecule): PMID 22363485, 22446610, 21674573, 21929284, 21151186, 20498651
- CDT1 (chromatin licensing and DNA replication factor 1): PMID 22819074, 24400589, 19966851, 22719951, 23637844, 23637844
- CHEK1 (checkpoint kinase 1): PMID 24913980, 20447761, 22653969, 22653969, 23405159
- CSF3 (colony stimulating factor 3): PMID 22781604, 24089671, 20706722, 22446610, 22446610, 20872003
- CYREN (cell cycle regulator of NHEJ): PMID 23613437, 23162039, 23188789, 21834803, 20822762, 21383945
- EFS (embryonal Fyn-associated substrate): PMID 23085832, 22677229, 21602899, 24814429, 23970413, 21298769
- ELF3 (E74 like ETS transcription factor 3): PMID 22819074, 20515939, 22025197, 22988056, 21506956
- FXYD5 (FXYD domain containing ion transport regulator 5): PMID 21834803, 24119002, 22023368, 19668237, 22674621
- HBB (hemoglobin subunit beta): PMID 22426688, 22031451, 24342104, 24980763, 21036057, 23593777
- IL6 (interleukin 6): PMID 22356805, 22356805, 22486811, 19966210, 22781767, 19421171
- LDHA (lactate dehydrogenase A): PMID 22975820, 24746827, 22388671, 22473680, 22426688, 23070113
- MCL1 (MCL1 apoptosis regulator, BCL2 family member): PMID 20571072, 24202326, 20515939, 20124446, 22533681, 20072651
- MYOM2 (myomesin 2): PMID 21401322, 20026810, 21328431, 23975678, 23848020, 23439244
- PARP2 (poly(ADP-ribose) polymerase 2): PMID 24928009, 23613505, 19966851, 22653969, 22933706, 23584492
- PR@: PMID 21743502, 21879272, 23121086, 24403098, 21120207, 24634160
- RAB8A (RAB8A, member RAS oncogene family): PMID 21535157, 19924414, 22488407, 22897964, 23291675, 21873943
- RHO (rhodopsin): PMID 24227979, 22694968, 21634361, 23143758, 24037611, 20055334
- SDC1 (syndecan 1): PMID 23437401, 22816680, 24003167, 24003167, 24658332, 24658332
- SLC7A5 (solute carrier family 7 member 5): PMID 22963724, 24704384, 23896327, 23896327, 23954667, 23954667
- STAT3 (signal transducer and activator of transcription 3): PMID 21788946, 20072651, 21506956, 21506956, 20924967
- TAS2R62P (taste 2 receptor member 62, pseudogene): PMID 24928009, 20008842, 21378390, 23633493, 19756599, 24554720
- TNF (tumor necrosis factor): PMID 24582274, 20429035, 21150602, 23224729, 20348274, 23613437
- TP53 (tumor protein p53): PMID 21762707, 24089038, 23585530, 21307392, 23668200, 22432918
- TTR (transthyretin): PMID 23339421, 22277508, 22277512, 24142783, 21989745
- USO1 (USO1 vesicle transport factor): PMID 22975774, 22609883, 22732703, 19912215, 21828140, 23556114
- VEGFA (vascular endothelial growth factor A): PMID 23636687, 22948772, 21267391, 22139971, 24504138
- YWHAG (tyrosine 3-monooxygenase/tryptophan 5-monooxygenase activation protein gamma): PMID 23489519, 24819395, 22677229, 20178854, 22079789, 23295809
